Organism: Mus musculus
Source: Mouse Genome Informatics, Mammalian Phenotype annotations of single-gene genotypes

Genes whose perturbation gives this phenotype (1):
- Ehd4 (EH-domain containing 4): Ehd4<tm1.1Haba>/Ehd4<tm1.1Haba> PMID:20213691

Further genes annotated to more specific terms (106):
Adra1b, Adrm1, Akt1, Ar, Arx, B4galt1, Bcl2l2, Bmi1, Bmp8b, Brd7, Bub1, Cdk2, Cdk4, Cep131, Cep250, Cep63, Cga, Cnbd2, Cnot7, Crem, Dazap1, Ddx4, Egr1, Egr4, Fanca,
Fancb, Fshb, Fshr, Fyn, Galnt3, Ggnbp2, Ggt1, Gnrhr, Gtf2a1, Guf1, H2ax, H3f4, Hmga1, Hoxa10, Hsd17b3, Hsf2, Hspa4, Ide, Kash5, Katnal1, Kdm4d, Kiss1r, Kpna6, Lhcgr, Limk2,
Lmna, M1ap, Map7, Mcm8, Mdc1, Mov10l1, Mrnip, Mybl1, Nhlh2, Nkd1, Nos2, Nxf2, Oca2, Ovol1, Papolb, Patz1, Pdcl2, Pias2, Pick1, Ppp1cc, Pramel1, Prokr2, Ptp4a2, Pum1, Rad23b,
Ranbp9, Rbp1, Rec114, Rhox, Rnf138, Rnf17, Rnf216, Ror2, Scaper, Shoc1, Sirt1, Six5, Snai2, Spata2, Spata22, Spink2, Spo11, Syce1, Sycp1, Sycp2, Sycp3, Tasp1, Tbpl1, Tdrd12, Tdrd5,
Tpst2, Ubb, Wwox, Ythdc2, Zc3hc1, Zfp541

Phenotype: abnormal seminiferous tubule size
alteration in the diameter of the tubules in the testes where spermatogenesis occurs
Identifier: MP:0006307
Parent terms: is a abnormal seminiferous tubule morphology
Child terms with annotated genes: small seminiferous tubules (104); enlarged seminiferous tubules (6)
